# Renal agenesis, unilateral

Organism: Homo sapiens
Source: Orphanet rare diseases and associated genes

A form of renal agenesis characterized by the complete absence of development of one kidney accompanied by an absent ureter.

Associated genes (8):
- BMP4 (bone morphogenetic protein 4): disease-causing germline mutation(s), PMID:21900877
- FRAS1 (Fraser extracellular matrix complex subunit 1): disease-causing germline mutation(s), PMID:21900877 PMID:24700879
- GREB1L (GREB1 like retinoic acid receptor coactivator): disease-causing germline mutation(s) (loss of function), PMID:29100090 PMID:29100091
- UPK3A (uroplakin 3A): disease-causing germline mutation(s), PMID:15888565
- RET (ret proto-oncogene): disease-causing germline mutation(s), PMID:21900877 PMID:24429398
- FREM1 (FRAS1 related extracellular matrix 1): disease-causing germline mutation(s), PMID:24370773 PMID:20807610
- FREM2 (FRAS1 related extracellular matrix 2): disease-causing germline mutation(s), PMID:21900877 PMID:24700879
- DSTYK (dual serine/threonine and tyrosine protein kinase): disease-causing germline mutation(s), PMID:23862974 PMID:17273976

Identifier: ORPHA:93100
Parent terms: is a Renal agenesis
